Gene list: Proliferating Basal CL0000646
Species: Homo sapiens
Database: Enrichr library Azimuth Cell Types 2021
Set type: marker genes of a cell type
Resource: https://azimuth.hubmapconsortium.org/

Genes (10):
- NMU (neuromedin U)
- CENPE (centromere protein E)
- TPX2 (TPX2 microtubule nucleation factor)
- MKI67 (marker of proliferation Ki-67)
- CENPF (centromere protein F)
- TOP2A (DNA topoisomerase II alpha)
- HMGB2 (high mobility group box 2)
- BIRC5 (baculoviral IAP repeat containing 5)
- PTTG1 (PTTG1 regulator of sister chromatid separation, securin)
- CKAP2 (cytoskeleton associated protein 2)
